Organism: Homo sapiens
Source: Enrichr library Rare Diseases GeneRIF ARCHS4 Predictions
Set type: genes associated with a disease
Resource: https://www.ncbi.nlm.nih.gov/gene/about-generif

Genes (200):
EIF3B, NCAPG, GCN1, CHAF1A, RFWD3, XPO5, MCM2, ECT2, DHFR, FEN1, RRP1B, MYBL2, SRPK1, PRKDC, CDK1, RRM2, BRCA2, SSRP1, SRSF1, HJURP, AHCTF1, MASTL, ATAD2, TOP2A, NUP155,
MTHFD1, PCNA, HSPA9, CKAP5, KIF14, CDC25C, SNX5, CAD, SUPT16H, DEPDC1, STIL, CSE1L, RBM15, PAICS, LIG1, NUF2, RCC1, FANCI, TPX2, NAA50, XRCC5, NDC1, BUB1, HEATR1, KIF11,
TCF19, LRPPRC, CENPU, G3BP1, CDCA5, CDCA7, NOLC1, TTK, NCAPH, TICRR, DDX11, SHCBP1, SMC2, KIF20A, MCM7, TPR, MTFR2, NUP210, RCC2, RFC3, AHCY, KNTC1, PI4K2B, ATAD5, MCM3,
BLM, WDHD1, RAD51AP1, PA2G4, POLE, E2F8, URB2, POLA1, CIP2A, SKA3, LMNB1, NOP14, NUP205, TTF2, FANCD2, RRM1, ESPL1, NCAPG2, NUP98, MELK, GINS1, ZNF367, MCM5, SERBP1, IQGAP3,
CEP85, NEMP1, ERCC6L, TIMELESS, MCM4, USP1, KIF15, DNAJC9, KIF2C, NUP153, FOXM1, HASPIN, CDCA2, RUMY4, CCNA2, ETF1, DIAPH3, SMC1A, KIFC1, MAD2L1, KIF23, VRK1, CLSPN, NUSAP1, RACGAP1,
HELLS, MCM8, CNOT1, NCAPD3, MDN1, TSR1, ASPM, DKC1, DARS2, ANAPC1, CCT5, HNRNPU, SF3B3, RAD18, XPO1, PLK4, TMPO, RIF1, ORC1, NUP188, CDC45, AURKB, DEK, RFC4, MSH2,
ABCE1, TFAM, GINS2, DDX21, KPNB1, MKI67, KIF4A, EXO1, SHMT1, DHX9, DTL, NUP50, INCENP, BRCA1, CTPS1, RAD54L, WAPL, CDC25A, BUB1B, KIF22, KIF20B, ARHGAP11A, IARS1, E2F1, DHX37,
SMC4, MCM10, LARP4, HSPD1, PKMYT1, CDC6, CCT6A, FBXO5, SYNCRIP, IPO5, SPAG5, ESCO2, NCAPD2, POLD1, GART, PRC1, HNRNPF, TOPBP1, TASOR2, POLQ, POLA2, CCNF, ZWINT, RP11-22B23.1, CCT3

Gene list: Fanconi Bickel syndrome
